Paragangliomas 1
Homo sapiens, Enrichr library Rare Diseases AutoRIF Gene Lists

Set type: genes associated with a disease
Resource: https://amp.pharm.mssm.edu/geneshot/

Genes (106):
ACCS, AGA, AKT1, AMH, ANG, APC, ATRX, BAD, BAX, BCR, BORA, BRAF, BRCA1, C2, C3, C6, CA2, CAD, CASP3, CCK, CD34, CDKN1B, CDKN2A, CEACAM5, CGA,
CHGA, COIL, CRH, DBH, DBP, ECD, EGF, EGLN1, EGLN3, EPAS1, EPO, ERBB2, FES, FGF2, FGFR1, FH, FOS, GAL, GAN, GDNF, GFAP, GHRH, GLMN, HIF1A, HP,
HRAS, IDH1, IGF2, INHA, JUNB, KIF1B, KIT, KY, MAL, MARCO, MDH2, MEN1, MIB1, MKI67, MLANA, MSC, MTOR, MYC, NF1, NGF, NMB, NODAL, NPY, NSF, PCNA,
PDGFRA, PGLS, PI3, PNMT, POLE, POMC, POR, PRKN, PTEN, PTGS2, PTH, REN, RET, RHO, SDHA, SDHAF2, SDHB, SDHC, SDHD, SLC6A2, SRI, SST, SSTR1, SSTR2, TERT,
TMEM127, TNF, TP53, TYR, VHL, VIP
